Organism: Homo sapiens
Source: Harmonizome dataset Pathway Commons Protein-Protein Interactions
Set type: interacting protein
Association: protein-protein associations from low-throughput or high-throughput protein-protein interaction data
Measurement: association by data aggregation

Genes (175):
ACADVL, ACTN1, AHCY, AHNAK, AHSG, ALDOA, ANXA1, ANXA3, ANXA5, APMAP, ARF1, ARF4, ATF2, ATP1A1, ATP2A2, ATP2A3, ATP5F1B, ATP5PO, ATP6V1E1, BASP1, BCAP31, BCL2, BSG, C1QBP, CALM1,
CALR, CALU, CANX, CAP1, CCT2, CCT3, CCT4, CCT5, CD44, CFL1, CLIC1, COLGALT1, CS, CTNNB1, CTNND1, CTTN, CYC1, CYCS, DDOST, DDX39B, DES, DLD, EEF1D, EEF2, EIF5A,
ENO1, ERO1A, ERP29, FH, FSCN1, FUBP1, GANAB, GAPDH, GLS, GLUD2, GNB2, GRPEL1, GSTP1, HADHA, HADHB, HBA2, HK1, HNRNPH1, HSP90AA1, HSP90AB1, HSP90B1, HSPB1, HSPD1, HSPE1, HSPH1,
IMMT, ITGA2, ITGB1, ITGB4, KRT18, KRT7, KRT8, LDHA, LDHB, MARCKS, MDH2, MDM2, MPLKIP, MRPL14, MRPL53, MRRF, MYDGF, MYL6, NABP2, NACA, NDUFAF2, NME2P1, NRF1, OAT, P4HB,
PCBP1, PCNA, PDIA3, PDIA4, PFN1, PGAM1, PGK1, PHB1, PHB2, PKM, PPIA, PPIB, PRDX3, PRDX5, PSMD2, PTPN1, PTPN11, RAB11A, RAB14, RAB2A, RAB2B, RAB7A, RANGAP1, RBMS1, RHOC,
RPN1, RRBP1, RTN4, S100A10, S100A11, S100A2, SERPINH1, SFN, SFXN1, SHMT2, SLC25A12, SLC25A13, SLC25A4, SLC2A1, SLC3A2, SLIRP, SQOR, SRPRB, STIP1, STX7, SUGP1, TACSTD2, TAGLN2, TCP1, TFRC,
TIMM44, TIMM9, TMED10, TMX1, TP53, TPI1, TPM1, TPM3, TPM4, TPX2, TUBB, TXNDC5, UBC, UBE4B, UQCRC1, UQCRC2, VAPA, VDAC1, VDAC2, VDAC3, VIM, YWHAB, YWHAG, YWHAZ, ZC3H11A

Set: PPIF
peptidylprolyl isomerase F. The protein encoded by this gene is a member of the peptidyl-prolyl cis-trans isomerase (PPIase) family. PPIases catalyze the cis-trans isomerization of proline imidic peptide bonds in oligopeptides and accelerate the folding of proteins. This protein is part of the mitochondrial permeability transition pore in the inner mitochondrial membrane. Activation of this pore is thought to be involved in the induction of apoptotic and necrotic cell death. [provided by RefSeq, Jul 2008] (NCBI Entrez Gene Database, 10105)
Link: http://www.ncbi.nlm.nih.gov/gene/10105
